OBSCN (obscurin, cytoskeletal calmodulin and titin-interacting RhoGEF)
Homo sapiens, KEA3, mentha library

Content: binding partners from mentha

Interacting proteins (19):
- ANK1 (ankyrin 1)
- BRCA1 (BRCA1 DNA repair associated)
- BTBD8 (BTB domain containing 8)
- CDCA5 (cell division cycle associated 5)
- DNAJB5 (DnaJ heat shock protein family (Hsp40) member B5)
- ESR2 (estrogen receptor 2)
- HNRNPD (heterogeneous nuclear ribonucleoprotein D)
- HSF2 (heat shock transcription factor 2)
- LCOR (ligand dependent nuclear receptor corepressor)
- LYPD4 (LY6/PLAUR domain containing 4)
- MOV10 (Mov10 RNA helicase)
- MPG (N-methylpurine DNA glycosylase)
- MYC (MYC proto-oncogene, bHLH transcription factor)
- NPPA (natriuretic peptide A)
- NXF1 (nuclear RNA export factor 1)
- PCNA (proliferating cell nuclear antigen)
- RPA1 (replication protein A1)
- TTN (titin)
- VPS18 (VPS18 core subunit of CORVET and HOPS complexes)
